Transcription factor: GPBP1L1 (GC-rich promoter binding protein 1 like 1)
Species: Homo sapiens
Database: ChEA3 tissue library, muscle
Content: genes co-expressed with the factor in samples of this tissue

Co-expressed genes (300):
MRPS30, CDKAL1, RMND5A, PTPN4, UBE3A, APPL1, REV1, TDRD3, PCM1, ZNF33A, ZBTB44, FBXW7, CLASP2, UBR2, PCMTD1, ZNF680, FOXJ3, SNX13, SMAD4, USP24, TOGARAM1, BRD10, SOS2, KLHL24, NR1D2,
PPM1A, ZFX, DYRK1A, HECTD1, KPNA4, ELF2, SP4, ZNF776, PPP2R3A, NR3C2, ZFYVE9, ADRB2, SIX4, ZNF41, ZNF248, CACUL1, USP47, CNOT4, MED13, ACOX1, DPP8, FAM185A, PLCL2, CLASP1, AGTPBP1,
ZXDA, PRKAA2, IKZF2, PYGO1, TTC21B, KIF1B, CEP350, ATP8A1, OXNAD1, VWA8, KRR1, HIPK3, RBL1, TCP11L2, B3GALNT2, ANO5, ARMC8, PPP1R3A, VEZT, USF3, PIAS2, PCF11, KLHL31, TNKS2, KIAA0232,
TSC1, CLPX, ZNF181, MIA2, GPBP1, ESR1, KTN1, ZNF510, UBR3, FBXL4, MORC3, ZYG11B, FBXO34, RC3H1, ELK4, ATE1, MSL2, AC013461.1, SLCO5A1, ZNF17, N4BP2L2, SYNJ2BP, PPARA, GCFC2, FBXO40,
GIGYF2, USP15, SAR1B, PDIK1L, USP13, OMA1, AKAP9, MBNL1, EXOC6, RNF144B, SIM1, STARD7, IBTK, MTPAP, KBTBD2, HERC1, NDUFS1, MPP7, VPS8, ANAPC1, LNPEP, USP25, RALGAPA1, ATG14, WDR7,
NEU3, FYTTD1, CUL5, CEP85L, SPPL2A, MLH3, SLC49A4, ARK2N, RHOT1, NHLRC2, JAK2, PATJ, BKGD, ANKAR, NAA30, SFMBT1, BLTP1, LMOD2, MYPN, PDE7A, ZC3H12C, ASB11, ZNF25, GOLGA4, YTHDC2,
THAP9, DENND1B, TXLNB, KRIT1, UBN2, PARD3, ZNF808, RB1CC1, ITGB6, ZNF658, TOMM70, ZNF780B, CCSER2, TRAPPC8, STRN3, MRPL19, PEX1, ATG2B, TMEM38B, QRSL1, FSD2, TUT4, COX15, OPA1, CCDC43,
FBXO3, RRAGD, OTUD7B, PEX13, ZNF252P, KANSL1L, RP11-213G2.3, DDI2, MAP2K6, USO1, MAP3K4, TMCC1, USP38, PPP6R3, BRWD1, NEK10, PRKG1, KIAA0408, KLHL8, TMLHE, PDE4DIP, IDE, GIN1, FHIP1A, RPS6KA3,
DBT, TBX15, CIPC, ROCK2, ZBTB43, ZNF398, AMY2B, FASTKD2, SLC7A2, VPS13A, FEM1C, ZNF197, FAN1, HELZ, RABEP1, EXOC8, ZC3H6, NEDD1, MTR, BICRAL, TMEM170B, ASB14, SCAF8, LNPK, ZFP3,
SNX27, EGF, MTMR10, FXR1, CPEB3, CEP68, MYOM2, QKI, HELQ, TMEM65, PAIP2B, OXR1, PTGR3, LRPPRC, DMD, ZFP62, BCL2L13, AUH, GREB1L, MTUS1, SOCS6, VEZF1, ZNF671, SEPSECS, ATF7IP,
TPM3, ABCB4, PTCD3, CMYA5, ZNF652, ASXL2, AGBL1, NEB, C14orf39, CACNA2D1, VCPIP1, FAF1, FSD1L, ECPAS, NUDT13, HIPK1, RALGAPA2, KAT2B, AKAP19, LCOR, ENAM, ZNF573, RBM15, ZNF638, ZNF644,
UTP11, SENP6, RNF115, SLC8A3, UBXN2A, KPNA6, ANKRD26, DTNA, AC096949.1, ZNF586, RICTOR, GEMIN5, TTN, RP11-766F14.2, DCUN1D1, VPS13C, LTN1, PDE4D, FNIP1, ASH1L, HECA, SOX6, CLIP1, RIF1, TTBK2
